Relations of Homo sapiens FKBP9 in MSigDB transcription factor motif sets, through Pathway Commons

FKBP9 has its expression controlled by SP1.